microRNA set: response to protozoan (GO:0001562)
Species: Mus musculus
Database: miEAA, GO Annotations indirect mature

microRNAs (4):
mmu-miR-3093-3p, mmu-miR-1199-5p, mmu-miR-3095-3p, mmu-miR-3069-3p
